# Nphp3

Organism: Mus musculus
Source: miEAA, miRTarBase mature

microRNAs (2):
mmu-miR-125b-2-3p, mmu-miR-224-5p
